# PD229889

Organism: Homo sapiens
Source: Probes & Drugs

Targets (4):
- KMT2A (lysine methyltransferase 2A): biochemical pActivity 5.8
- MEN1 (menin 1): biochemical pActivity 5.8
- PTPN11 (protein tyrosine phosphatase non-receptor type 11): biochemical pActivity 4.85
- RORC (RAR related orphan receptor C): biochemical pActivity 5.8
